Intestinal stem cells, Colon
Mus musculus, singleCellBase

Papers: IL-22 receptor signaling in Paneth cells is critical for their maturation, microbiota colonization, Th17-related immune responses, and anti-Salmonella immunity
Tissue: Colon

Markers, PMID 33060802 (3):
Ascl2, Lgr5, Olfm4
